Organism: Rattus norvegicus
Source: Gene Ontology annotations
Aspect: biological process
Evidence codes: IBA biological aspect of ancestor; IDA direct assay; IEA electronic annotation; IGI genetic interaction; IMP mutant phenotype; ISO sequence orthology; ISS sequence or structural similarity; NAS non-traceable author statement

Genes annotated directly (119):
- Abl2 (ABL proto-oncogene 2, non-receptor tyrosine kinase): acts upstream of or within, ISO | involved in, ISO
- Acsl6 (acyl-CoA synthetase long-chain family member 6): involved in, IMP PMID:15051725
- Adam10 (ADAM metallopeptidase domain 10): involved in, IMP PMID:28801670
- Adam17 (ADAM metallopeptidase domain 17): involved in, IMP PMID:21645559
- Adamts1 (ADAM metallopeptidase with thrombospondin type 1 motif, 1): involved in, IMP PMID:23825416
- Adcyap1 (adenylate cyclase activating polypeptide 1): involved in, IDA PMID:18541665; IGI with UniProtKB:P42930 PMID:18541665; IGI with Rit2 PMID:18541665
- Adnp (activity-dependent neuroprotector homeobox): involved in, IDA PMID:15800376
- Agt (angiotensinogen): involved in, IMP PMID:18388195
- Amigo1 (adhesion molecule with Ig like domain 1): involved in, IDA PMID:12629050
- Ankrd1 (ankyrin repeat domain 1): involved in, IMP PMID:17610582
- Ankrd27 (ankyrin repeat domain 27): involved in, IMP PMID:19745841
- Ap2a1 (adaptor related protein complex 2 subunit alpha 1): involved in, IMP PMID:11717353
- Apbb1 (amyloid beta precursor protein binding family B member 1): involved in, IMP PMID:24056087; ISO
- Arhgap35 (Rho GTPase activating protein 35): acts upstream of or within, ISO | involved in, ISS; IEA; ISO
- Arsb (arylsulfatase B): involved in, IMP PMID:24311516
- Atf1 (activating transcription factor 1): involved in, IMP PMID:9489722
- Avil (advillin): involved in, IDA PMID:11849295; IEA; ISO
- Baiap2 (BAR/IMD domain containing adaptor protein 2): involved in, IMP PMID:25586189
- Bmp4 (bone morphogenetic protein 4): involved in, IDA PMID:23325243; IMP PMID:23325243
- Camk2b (calcium/calmodulin-dependent protein kinase II beta): involved in, IMP PMID:12873385
- Cflar (CASP8 and FADD-like apoptosis regulator): involved in, IMP PMID:20427667
- Cnr1 (cannabinoid receptor 1): involved in, IDA PMID:19861414
- Cpeb1 (cytoplasmic polyadenylation element binding protein 1): involved in, IMP PMID:19864575
- Creb3l2 (cAMP responsive element binding protein 3-like 2): involved in, IDA PMID:23842743
- Cx3cl1 (C-X3-C motif chemokine ligand 1): involved in, IDA (occurs in neuron of the dorsal spinal cord; occurs in dorsal root ganglion) PMID:23825416
- Cxcl6 (C-X-C motif chemokine ligand 6): involved in, IMP PMID:21114767
- Dbn1 (drebrin 1): involved in, IMP PMID:10320758; IDA PMID:19222710
- Dcc (DCC netrin 1 receptor): involved in, IMP PMID:15737744
- Ddx56 (DEAD-box helicase 56): involved in, IMP PMID:11823437
- Disc1 (DISC1 scaffold protein): involved in, IMP PMID:16299498
- Dmd (dystrophin): involved in, IMP PMID:15149856; ISO
- Dpysl3 (dihydropyrimidinase-like 3): involved in, IDA PMID:12684468
- Dynlt1 (dynein light chain Tctex-type 1): acts upstream of or within, ISO | involved in, IMP PMID:15992542
- Eef1a1 (eukaryotic translation elongation factor 1 alpha 1): involved in, IMP PMID:21390260
- Ehd1 (EH-domain containing 1): involved in, IMP PMID:23572513
- Enc1 (ectodermal-neural cortex 1): involved in, IMP PMID:9566959
- Epo (erythropoietin): involved in, IDA PMID:22469063
- Epor (erythropoietin receptor): involved in, IMP PMID:22469063
- Fez1 (fasciculation and elongation protein zeta 1): involved in, IMP PMID:17669366
- Fgfr1 (Fibroblast growth factor receptor 1): acts upstream of or within, ISO | involved in, IDA PMID:19952283; IMP PMID:22035699; IEA
- Fig4 (FIG4 phosphoinositide 5-phosphatase): involved in, IMP PMID:17909536
- Fzd1 (frizzled class receptor 1): involved in, IDA (occurs in neuron of the dorsal spinal cord; occurs in dorsal root ganglion) PMID:23825416
- Gpc2 (glypican 2): involved in, IDA PMID:27671118
- Grn (granulin precursor): involved in, IMP PMID:21813674; IEA
- Hap1 (huntingtin-associated protein 1): involved in, IDA PMID:10924259
- Hmgb1 (high mobility group box 1): involved in, IMP PMID:11507219
- Hnrnpk (heterogeneous nuclear ribonucleoprotein K): involved in, IMP PMID:22684629
- Hspa5 (heat shock protein family A (Hsp70) member 5): involved in, IMP PMID:10936191
- Hspb1 (heat shock protein family B (small) member 1): involved in, IGI with Adcyap1 PMID:18541665
- Htr7 (5-hydroxytryptamine receptor 7): involved in, IDA PMID:19243449
- Ikbkb (inhibitor of nuclear factor kappa B kinase subunit beta): involved in, IMP PMID:15935065
- Il6 (interleukin 6): involved in, IMP PMID:9881636
- Itga3 (integrin subunit alpha 3): involved in, IMP PMID:2223092
- Itgb1 (integrin subunit beta 1): involved in, IMP PMID:14564503; IMP PMID:19118221
- Itpr1 (inositol 1,4,5-trisphosphate receptor, type 1): involved in, IMP PMID:21211516
- Kat2b (lysine acetyltransferase 2B): involved in, IMP PMID:20094059
- Katnb1 (katanin regulatory subunit B1): involved in, IDA PMID:15944385
- Kidins220 (kinase D-interacting substrate 220): involved in, IMP PMID:17724123
- Kif3c (kinesin family member 3C): involved in, IMP PMID:23843507
- Lif (LIF, interleukin 6 family cytokine): involved in, IDA PMID:18679704
- Lrp1 (LDL receptor related protein 1): involved in, IMP PMID:24086544
- Lrrc7 (leucine rich repeat containing 7): involved in, IDA PMID:15647492; IBA
- Magi2 (membrane associated guanylate kinase, WW and PDZ domain containing 2): involved in, IMP PMID:17724123
- Mapt (microtubule-associated protein tau): involved in, IMP PMID:25847153
- Marcks (myristoylated alanine rich protein kinase C substrate): involved in, IMP PMID:16987960
- Mdk (midkine): involved in, ISS; IEA; ISO
- Met (MET proto-oncogene, receptor tyrosine kinase): involved in, IMP PMID:18262389
- Mir200c (microRNA 200c): involved in, IDA (part of response to amyloid-beta) PMID:28008308
- Mtor (mechanistic target of rapamycin kinase): involved in, IMP PMID:22705730
- Ndrg4 (NDRG family member 4): involved in, IMP PMID:11978393
- Neu1 (neuraminidase 1): involved in, IMP PMID:20347965
- Nf1 (neurofibromin 1): involved in, IMP PMID:23358504
- Nfe2l2 (NFE2 like bZIP transcription factor 2): involved in, IMP PMID:19762340
- Ngf (nerve growth factor): acts upstream of or within, ISO | involved in, ISO
- Ngfr (nerve growth factor receptor): involved in, IMP PMID:22292018
- Nlgn1 (neuroligin 1): involved in, NAS PMID:29504935
- Nme1 (NME/NM23 nucleoside diphosphate kinase 1): involved in, IMP PMID:10069391
- Nme2 (NME/NM23 nucleoside diphosphate kinase 2): involved in, IMP PMID:10069391
- Nox1 (NADPH oxidase 1): involved in, IMP PMID:33081375
- Nptn (neuroplastin): involved in, IDA PMID:21480899
- Nrg1 (neuregulin 1): involved in, IDA PMID:15555917
- Ntm (neurotrimin): involved in, IDA PMID:9801370
- Ntrk3 (neurotrophic receptor tyrosine kinase 3): involved in, IDA PMID:8494647; IEA
- P2ry2 (purinergic receptor P2Y2): involved in, IDA PMID:15379893
- P3h1 (prolyl 3-hydroxylase 1): involved in, IDA (occurs in neuron of the dorsal spinal cord; occurs in dorsal root ganglion) PMID:23825416
- Pcp4 (Purkinje cell protein 4): involved in, IMP PMID:21671256
- Ppp1r9a (protein phosphatase 1, regulatory subunit 9A): involved in, IMP PMID:9362513
- Ppp2r5b (protein phosphatase 2, regulatory subunit B', beta): acts upstream of or within, IDA PMID:19029245
- Prkci (protein kinase C, iota): involved in, ISS; IEA; ISO
- Prkd1 (protein kinase D1): involved in, ISS; IEA; ISO
- Ptbp1 (polypyrimidine tract binding protein 1): involved in, IMP PMID:17400307
- Ptn (pleiotrophin): involved in, IDA PMID:27671118; IDA PMID:7955315; IDA PMID:9749725; IEA
- Ptpn5 (protein tyrosine phosphatase, non-receptor type 5): involved in, IMP PMID:10101226
- Ptprz1 (protein tyrosine phosphatase, receptor type Z1): involved in, IMP PMID:8702927
- Qki (QKI, KH domain containing RNA binding): involved in, IMP PMID:17575274
- Ranbp1 (RAN binding protein 1): involved in, IDA PMID:18667152; IMP PMID:18667152
- Ranbp1l1 (RAN binding protein 1 like 1): involved in, IDA PMID:18667152; IMP PMID:18667152
- Rap1a (RAP1A, member of RAS oncogene family): acts upstream of or within, ISO | involved in, IMP PMID:17724123; IMP PMID:20190816
- Rapgef1 (Rap guanine nucleotide exchange factor 1): involved in, IMP PMID:20190816; IBA; ISO
- Rapgef2 (Rap guanine nucleotide exchange factor 2): involved in, IMP PMID:17724123
- Rgma (repulsive guidance molecule BMP co-receptor a): involved in, IDA PMID:18452705
- Rgs2 (regulator of G-protein signaling 2): involved in, IMP PMID:16820281
- Rit2 (Ras-like without CAAX 2): involved in, IGI with UniProtKB:Q99578 PMID:16157584; IMP PMID:16157584; IGI with Adcyap1 PMID:18541665; IBA; 2 more
- Rrn3 (RNA polymerase I transcription factor RRN3): involved in, IMP PMID:21098478
- S100a9 (S100 calcium binding protein A9): involved in, IDA (occurs in neuron of the dorsal spinal cord; occurs in dorsal root ganglion) PMID:23825416
- Scarb2 (scavenger receptor class B, member 2): involved in, IDA (occurs in neuron of the dorsal spinal cord; occurs in dorsal root ganglion) PMID:23825416
- Scarf1 (scavenger receptor class F, member 1): involved in, IBA; IEA; ISO
- Serpine2 (serpin family E member 2): involved in, IDA PMID:19167525
- Serpinf1 (serpin family F member 1): involved in, IMP PMID:23825416
- Serpini1 (serpin family I member 1): involved in, IDA (occurs in neuron of the dorsal spinal cord; occurs in dorsal root ganglion) PMID:23825416
- Sf3a2 (splicing factor 3A subunit 2): involved in, IDA PMID:15653435
- Shoc2 (SHOC2 leucine-rich repeat scaffold protein): involved in, IMP PMID:25514808
- Sirt1 (sirtuin 1): involved in, IMP PMID:20434449
- Sphk1 (sphingosine kinase 1): involved in, IMP PMID:15289497
- Tiam1 (TIAM Rac1 associated GEF 1): involved in, IMP PMID:20333299; ISO
- Tlr2 (toll-like receptor 2): involved in, IDA PMID:19661221
- Tsc2 (TSC complex subunit 2): involved in, IMP PMID:17376623
- Ube2v2 (ubiquitin conjugating enzyme E2 V2): involved in, IMP PMID:12750002
- Washc5 (WASH complex subunit 5): involved in, IMP PMID:25987849

Genes annotated directly: involved in, ISO (23):
Lrp6, Wnt5a, Bdnf, Tenm3, Reln, Tnn, Ndnf, Plk5, Atp1b2, Cdc50a, Itga6, Bcl11a, Mir133b, Ahi1, Twf2, Ptk2b, Ret, Ep300, Epha3, Retreg3, Apoe, Styxl1, Cbfa2t2

Genes annotated directly: involved in, IEA; ISO (17):
- Alkal1 (ALK and LTK ligand 1)
- Arf6 (ARF GTPase 6)
- Atp8a2 (ATPase phospholipid transporting 8A2)
- Camk1d (calcium/calmodulin-dependent protein kinase ID)
- Fes (FES proto-oncogene, tyrosine kinase)
- Ltk (leukocyte receptor tyrosine kinase)
- Lyn (LYN proto-oncogene, Src family tyrosine kinase)
- Nckipsd (NCK interacting protein with SH3 domain)
- Pla2g3 (phospholipase A2, group III)
- Plppr5 (phospholipid phosphatase related 5)
- Plxnb2 (plexin B2)
- Plxnb3 (plexin B3)
- Ptk6 (protein tyrosine kinase 6)
- Ptk7 (protein tyrosine kinase 7)
- Setx (senataxin)
- Tox (thymocyte selection-associated high mobility group box)
- Zfp804a (zinc finger protein 804A)

Genes annotated directly: acts upstream of or within, ISO (14):
- Cd24 (CD24 molecule)
- Cntn1 (contactin 1)
- Dvl1 (dishevelled segment polarity protein 1)
- Fbxo38 (F-box protein 38)
- Fyn (FYN proto-oncogene, Src family tyrosine kinase)
- Gprc5b (G protein-coupled receptor, class C, group 5, member B)
- Mir124-1 (microRNA 124-1)
- Mir124-2 (microRNA 124-2)
- Mir124-3 (microRNA 124-3)
- Mob2 (MOB kinase activator 2)
- Nck1 (NCK adaptor protein 1)
- Negr1 (neuronal growth regulator 1)
- Scn1b (sodium voltage-gated channel beta subunit 1)
- Trim67 (tripartite motif-containing 67)

Genes annotated directly: involved in, ISS; ISO (9):
- Mark2 (microtubule affinity regulating kinase 2)
- Stmn2 (stathmin 2)
- Ntrk1 (neurotrophic receptor tyrosine kinase 1)
- Camk1 (calcium/calmodulin-dependent protein kinase I)
- Dab2ip (DAB2 interacting protein)
- Snx3 (sorting nexin 3)
- Ntrk2 (neurotrophic receptor tyrosine kinase 2)
- Alkal2 (ALK and LTK ligand 2)
- Fut9 (fucosyltransferase 9)

Shown not to apply (1):
- Ntrk1 : involved in, ISO

Complexes and other annotated entities (2):
- NLGN1(+SSA+SSB) - NRXN1-beta(-SS4) complex: involved in, NAS PMID:29504935
- NLGN1(-SSA-SSB) - NRXN1-beta(-SS4) complex: involved in, NAS PMID:29504935

Further genes annotated to more specific terms (64):
Stk24, Fkbp1b, Mapre3, Zdhhc15, Kalrn, Pafah1b1, Ezh2, Stau2, Robo3, Opa1, Sez6, Mir222, Dock4, Pacsin1, Khdc3, Mir132, Afdn, Mfn2, Ndel1, Dnm1l, Gprasp3, Tubb2b, Bmp5, Bmp7, Vldlr,
Itpka, Cask, Iqgap1, Caprin2, Mfn1, Crp, Il1rapl1, Rtn4, Hgf, Mif, Actr2, Cobl, Lrp8, Eef2k, Cttn, Atoh7, Slc30a1, Pak3, Igf1r, Elavl4, Alk, Tmem106b, Ptprd, Clip1, Mir221,
Cux2, Pum2, Actr3, Braf, Flna, Abl1, Srcin1, Cyfip1, Cntf, Ephb2, Dhx36, Caprin1, Elmo2, Crtc1

GO term: positive regulation of neuron projection development
Any process that increases the rate, frequency or extent of neuron projection development. Neuron projection development is the process whose specific outcome is the progression of a neuron projection over time, from its formation to the mature structure. A neuron projection is any process extending from a neural cell, such as axons or dendrites (collectively called neurites).
Identifier: GO:0010976
Parent terms: is a regulation of neuron projection development; is a positive regulation of cell projection organization
Regulates: positively regulates neuron projection development
Child terms with annotated genes: positive regulation of dendritic spine morphogenesis (36); positive regulation of neuron projection regeneration (20); positive regulation of dendrite development (23); positive regulation of axon guidance (3)
